nucleotide-binding domain, leucine rich repeat containing receptor signaling pathway
Mus musculus, Gene Ontology annotations

The series of molecular signals initiated by a ligand binding to a nucleotide-binding domain, leucine rich repeat containing receptor (NLR), and ending with the regulation of a downstream cellular process. NLRs are cytoplasmic receptors defined by their tripartite domain architecture that contains: a variable C-terminus, a middle nucleotide-binding domain, and a LRR domain that is variable in the repeats composition and number.

Identifier: GO:0035872
Synonyms: NLR signaling pathway; nucleotide-binding domain leucine-rich repeat containing receptor signaling pathway; nucleotide-binding domain, leucine rich repeat containing receptor signal transduction; nucleotide-binding domain, leucine rich repeat containing receptor signal transduction pathway; nucleotide-binding domain, leucine rich repeat containing receptor signalling pathway
Parent terms: is a cytoplasmic pattern recognition receptor signaling pathway
Child terms with annotated genes: nucleotide-binding oligomerization domain containing 1 signaling pathway (5); nucleotide-binding oligomerization domain containing 2 signaling pathway (15)
Aspect: biological process
Evidence codes: IEA electronic annotation; ISO sequence orthology; ISS sequence or structural similarity

Genes annotated directly (1):
- Rnf34 (ring finger protein 34): involved in, ISS; IEA; ISO

Further genes annotated to more specific terms (16):
Igtp, Inava, Irf5, Irgm1, Irgm2, Lacc1, Nagk, Nfkbia, Nod1, Nod2, Otulin, Rela, Ripk2, Xiap, Zdhhc5, Znrf4
